Organism: Mus musculus
Source: miEAA, miRTarBase mature

microRNAs (12):
- mmu-miR-146b-5p
- mmu-miR-34a-5p
- mmu-miR-217-5p
- mmu-miR-29b-3p
- mmu-miR-204-5p
- mmu-miR-9-5p
- mmu-miR-195a-5p
- mmu-miR-138-5p
- mmu-miR-7b-5p
- mmu-miR-200a-3p
- mmu-miR-199a-5p
- mmu-miR-22-3p

microRNA set: Sirt1
